GO term: otolith mineralization
Species: Danio rerio
Database: Gene Ontology annotations
Description: The precipitation of specific crystal forms of calcium carbonate with extracellular matrix proteins in the otolith organs of the vertebrate inner ear.
Identifier: GO:0045299
Parent terms: is a biomineral tissue development; is a animal gross anatomical part developmental process; part of otolith development
Child terms with annotated genes: otolith mineralization completed early in development (1); lifelong otolith mineralization (3)
Aspect: biological process
Evidence codes: IBA biological aspect of ancestor; IDA direct assay; IMP mutant phenotype

Genes annotated directly (4):
- stm (starmaker): acts upstream of or within, IDA PMID:30840836
- otol1a (otolin 1a): involved in, IDA PMID:29076638
- cep290 (centrosomal protein 290): acts upstream of or within, IMP PMID:34244442
- otop1 (otopetrin 1): acts upstream of or within, IMP PMID:15480759; IMP PMID:15581873 | involved in, IBA

Further genes annotated to more specific terms (4):
- cldnj (claudin j)
- atg4b (autophagy related 4B, cysteine peptidase)
- ptenb (phosphatase and tensin homolog B)
- ptena (phosphatase and tensin homolog A)
